# Pulmonary Surfactant Metabolism Dysfunction 5

Organism: Rattus norvegicus
Source: Rat Genome Database disease ontology annotations
Evidence codes: ISO sequence orthology

Genes annotated directly (1):
- Csf2rb (colony stimulating factor 2 receptor subunit beta): ISO from OMIM; ISO from ClinVar PMID:17576681

Identifier: DOID:9007475
Synonyms: CSF2RB DEFICIENCY; CSF2RB-RELATED CONDITION; PAP DUE TO CSF2RB DEFICIENCY; pulmonary alveolar proteinosis 5; SMDP5
Parent terms: is a interstitial lung disease; is a Congenital Pulmonary Alveolar Proteinosis
